Pancreatic Progenitor cell:Embryo
Homo sapiens, Enrichr library CellMarker Augmented 2021

Set type: marker genes of a cell type
Resource: http://biocc.hrbmu.edu.cn/CellMarker/

Genes (96):
- PAH (phenylalanine hydroxylase)
- FGB (fibrinogen beta chain)
- APOA1 (apolipoprotein A1)
- UGT2B4 (UDP glucuronosyltransferase family 2 member B4)
- FGA (fibrinogen alpha chain)
- PON1 (paraoxonase 1)
- HAO2 (hydroxyacid oxidase 2)
- MTTP (microsomal triglyceride transfer protein)
- NR0B2 (nuclear receptor subfamily 0 group B member 2)
- HNF4A (hepatocyte nuclear factor 4 alpha)
- CPB2 (carboxypeptidase B2)
- TM4SF5 (transmembrane 4 L six family member 5)
- APOC3 (apolipoprotein C3)
- PCK1 (phosphoenolpyruvate carboxykinase 1)
- SLC39A5 (solute carrier family 39 member 5)
- GC (GC vitamin D binding protein)
- SLC28A1 (solute carrier family 28 member 1)
- ACOT12 (acyl-CoA thioesterase 12)
- SLC17A2 (solute carrier family 17 member 2)
- F11 (coagulation factor XI)
- TMEM82 (transmembrane protein 82)
- OIT3 (oncoprotein induced transcript 3)
- ALDOB (aldolase, fructose-bisphosphate B)
- CRP (C-reactive protein)
- CREB3L3 (cAMP responsive element binding protein 3 like 3)
- UGT1A9 (UDP glucuronosyltransferase family 1 member A9)
- FABP1 (fatty acid binding protein 1)
- KNG1 (kininogen 1)
- SLC22A7 (solute carrier family 22 member 7)
- F2 (coagulation factor II, thrombin)
- CFHR5 (complement factor H related 5)
- AFM (afamin)
- UGT2A3 (UDP glucuronosyltransferase family 2 member A3)
- C8A (complement C8 alpha chain)
- PLA2G12B (phospholipase A2 group XIIB)
- SERPINC1 (serpin family C member 1)
- TTR (transthyretin)
- APOA2 (apolipoprotein A2)
- ADH6 (alcohol dehydrogenase 6 (class V))
- SERPINA7 (serpin family A member 7)
- PRODH2 (proline dehydrogenase 2)
- SAA4 (serum amyloid A4, constitutive)
- CYP2C9 (cytochrome P450 family 2 subfamily C member 9)
- PRAP1 (proline rich acidic protein 1)
- NAT8 (N-acetyltransferase 8 (putative))
- AHSG (alpha 2-HS glycoprotein)
- SLC25A47 (solute carrier family 25 member 47)
- ENPP7 (ectonucleotide pyrophosphatase/phosphodiesterase 7)
- GBA3 (glucosylceramidase beta 3 (gene/pseudogene))
- C8B (complement C8 beta chain)
- MOGAT2 (monoacylglycerol O-acyltransferase 2)
- ANGPTL3 (angiopoietin like 3)
- SLC17A1 (solute carrier family 17 member 1)
- AKR1C4 (aldo-keto reductase family 1 member C4)
- C3P1 (complement 3 precursor pseudogene)
- SERPINA6 (serpin family A member 6)
- SLC17A4 (solute carrier family 17 member 4)
- SERPINA11 (serpin family A member 11)
- TM4SF4 (transmembrane 4 L six family member 4)
- CFHR2 (complement factor H related 2)
- UGT2B10 (UDP glucuronosyltransferase family 2 member B10)
- AMBP (alpha-1-microglobulin/bikunin precursor)
- ALB (albumin)
- APOA5 (apolipoprotein A5)
- SULT2A1 (sulfotransferase family 2A member 1)
- UGT2B27P (UDP glucuronosyltransferase family 2 member B27, pseudogene)
- HNF1A (HNF1 homeobox A)
- UGT1A4 (UDP glucuronosyltransferase family 1 member A4)
- GSTA2 (glutathione S-transferase alpha 2)
- CYP2C19 (cytochrome P450 family 2 subfamily C member 19)
- MBL2 (mannose binding lectin 2)
- SLC2A2 (solute carrier family 2 member 2)
- APOB (apolipoprotein B)
- HAO1 (hydroxyacid oxidase 1)
- ITIH2 (inter-alpha-trypsin inhibitor heavy chain 2)
- APOA4 (apolipoprotein A4)
- A1CF (APOBEC1 complementation factor)
- F9 (coagulation factor IX)
- UGT2B7 (UDP glucuronosyltransferase family 2 member B7)
- ABCG5 (ATP binding cassette subfamily G member 5)
- SERPINA4 (serpin family A member 4)
- HABP2 (hyaluronan binding protein 2)
- CPN1 (carboxypeptidase N subunit 1)
- NR1H4 (nuclear receptor subfamily 1 group H member 4)
- ABCG8 (ATP binding cassette subfamily G member 8)
- SMLR1 (small leucine rich protein 1)
- APCS (amyloid P component, serum)
- AGXT2 (alanine--glyoxylate aminotransferase 2)
- F13B (coagulation factor XIII B chain)
- MTND4P20 (MT-ND4 pseudogene 20)
- APOH (apolipoprotein H)
- CYP3A7 (cytochrome P450 family 3 subfamily A member 7)
- FGL1 (fibrinogen like 1)
- CYP3A4 (cytochrome P450 family 3 subfamily A member 4)
- FGG (fibrinogen gamma chain)
- OTC (ornithine transcarbamylase)
